germ cell development
Canis lupus familiaris, Gene Ontology annotations

The process whose specific outcome is the progression of an immature germ cell over time, from its formation to the mature structure (gamete). A germ cell is any reproductive cell in a multicellular organism.

Identifier: GO:0007281
Synonyms: germ-cell development
Parent terms: is a developmental process involved in reproduction; is a cellular process involved in reproduction in multicellular organism; is a cell development; part of gamete generation
Child terms with annotated genes: spermatid development (120); germ-line stem cell division (3); oogenesis (38); oocyte development (23); genomic imprinting (6)
Aspect: biological process
Evidence codes: IEA electronic annotation

Genes annotated directly: involved in, IEA (18):
STAU1 NANOS3 RARA MOV10L1 DAZL DMRTB1 DND1 STAU2 BOLL NPR2 RNF2 DMRTA2 DZIP1 TDRD1 TDRD5 DSP TCP11 GMCL1

Further genes annotated to more specific terms (157):
TSSK3, TTC12, RFX2, CFAP157, CFAP206, TTLL5, PVR, CATSPERZ, ROPN1, SPAG6, GARIN1A, TMPRSS12, NME5, TTC21A, BRDT, STRA8, SPAG17, CFAP97D1, TUBG1, TSSK1, CCR6, ZAR1, PLD6, EDNRA, DNAH7,
CCDC181, TBC1D21, AGFG2, ZNF830, PCSK4, TUBA8, KAT8, CTCF, PIWIL1, TNP1, TNP2, A0A8I3RSS6, RAB24, SEC23IP, KMT2D, AGFG1, TDRD7, FNDC3A, CDYL, LOC111097660, TSSK6, PABPC1L, RBM46, CFAP43, CATSPERE,
NPPC, MARF1, TDRD12, PYGO1, ACTL7A, LOC102152531, CHN2, MOS, PRMT7, A0A8I3NQQ8, CEP131, CTCFL, CEP57, A0A8I3SB09, CCER1, DRC7, ELSPBP1, CFAP44, CATSPER3, MEIOSIN, GALNTL5, TPGS1, SPEM1, PLN, LRRC46,
PDCL2, ZDBF2, CFAP20, LOC119878901, ARMC2, TSSK2, EFCAB9, PIWIL2, IQCF1, EDN1, TSSK4, DPY19L2, LOC119881789, NANOS2, SUN5, CCDC62, TDRD6, SPPL2C, A0A8I3PT12, CFAP54, LOC486445, CATSPER2, RSPH1, CFAP47, NECTIN2,
HORMAD1, MEIOC, ZAR1L, DDX25, SPACA1, DNAH1, CFAP61, STK33, CABYR, DNAH12, SLC9A8, LSM14B, ZMYND12, IQCN, CHD5, DNAH3, CCDC136, DCAF13, IHO1, SEPTIN12, C14orf39, GABRB3, DNMT3L, CFTR, BBOF1,
FNDC8, PYGO2, YIF1B, CCDC146, GK2, NANOS1, TDRKH, ARMC12, CATSPERB, MEIG1, CCDC42, SPEF2, TRIP13, PRM2, MEI4, ZPBP, ING2, ACRBP, IFT81, ZPBP2, ADGRG2, ABHD2, ACTL9, ZP3, MNS1,
WASHC5, CATSPER4, DRC9, WDR77, CFAP65, PRKACA, SOX30
